# LHX1 (LIM homeobox 1)

Organism: Homo sapiens
Source: ChEA3 tissue library, all tissues
Content: genes co-expressed with the factor in samples of this tissue

Co-expressed genes (300):
KLHL35, UNCX, SCRT1, YWHAEP7, SARS2, LHX5, DIRAS3, RP11-631M6.2, INA, PRMT8, CTD-2561J22.3, TAC3, CTC-498M16.3, EOMES, NHLH1, GRM1, RHOBTB3, FIMP1, TMEM196, RAB15, GNRHR2, MAP6, NUTM2HP, STMN2, BBC3,
GBX2, RSL24D1P11, PLSCR2, THBS3, CER1, NKAP, RP11-758I14.3, KIF5C, ZNF579, CSPP1, ZNF669, CD200R1L, GPC2, ROBO3, ZNF791, RBM17P4, RTL5, CDKN1C, FNDC5, NEFMP1, GAREM2, RP11-318G8.2, GDPD1, PTDSS2, STMN4,
CTD-3107M8.2, TMEM163, RP11-161H23.10, MYL6BP1, MAP1B, GNAZ, RP11-325O24.5, EIF4A2P2, OLIG3, NDN, CNTN2, MEIOSIN, INSM1, NHLH2, VPS37D, SEMA4F, RP11-283C24.2, PROX1, VSTM2B, CYP26A1, CNIH2, SFXN5, PLD5, CELF4, MORN4,
RIPPLY1, GS1-393G12.13, KHDRBS3, CTC-470C15.1, TUBA1A, APC2, HAPLN1, MIXL1, PHF21B, RP4-701O16.5, ELAVL4, MAB21L3, NICOL1, ZMYND12, SEPTIN7P1, GDAP1L1, GDF1, DDAH2, ABHD6, OPHN1, STAG2, PCDHA1, RP11-731J8.1, YBX1P6, DKK4,
RPS15AP38, SPINK9, ELAVL3, ARHGAP28, SERHL2, SLIT1, CNGB1, BGLAP, GYPB, GAL3ST4, FAM133B, MYT1, RP11-11M20.2, RP11-415K20.1, ABCA9, RP11-680G24.4, CCDC92B, PRIMA1, CNTNAP2, NOVA1, NEFM, BARHL2, CCNI, CTD-2207O23.12, ELFN1,
RSPO3, ATF4P4, HAS2, UBAP1L, TAGLN3, NCAM1, BCRP3, RP11-447H19.4, NACAD, ASIC1, PES1P1, PGM5P2, RPL21P40, MSANTD3-TMEFF1, PHPT1, EEF1A1P34, RPL39P38, GPM6A, CTD-2651B20.2, SEPTIN12, FAM229B, TCEAL9, H3-3A, DRAXIN, ATP1B4,
ATP5MK, PSG2, PAGR1, KALRN, GABRB3, RP5-878I13.1, ZBTB8A, AL137860.1, BRSK2, SYT5, LHX2, GNG3, ROGDI, TBR1, SMURF1, SPATS2, NAP1L5, SLC35A3, UPF3B, NMNAT2, RP11-734E19.1, SAT2, RP11-542C16.2, FAM90A12, NAV1,
CRIPTO3, ATP6V1G2, NPM1P40, BTBD7, DPYSL3, DPYSL4, LINGO1, EPCIP, ODCP, ZNF605, GALC, GLIS1, ATCAY, EBF3, CACNA1D, C1orf122, TMEM200C, FGF9, RPL17P25, SMARCD3, AC073610.5, RBMX2, TPSG1, RTF1, ZFTA,
KCTD19, CREG2, ONECUT3, PRKCG, RP11-67P15.1, ATP5PDP2, DUSP26, AC009977.1, RPS23P1, SPAG11B, UBE2D4, DBT, FAXC, ZNF70, TCP10L, CASTOR3P, SANBR, H3P12, RFPL2, ST8SIA4, EFNA3, SBK1, CFAP298, TUBB2B, TCAF1,
NKAIN4, RIMKLA, INSC, AGAP3, MSANTD1, CCDC81, DCC, LRRC49, MEX3A, CELF5, RP11-848P1.9, IZUMO2, DNER, SPP2, LSM14B, ACOX3, RP11-209M4.1, AC009014.3, RP11-1348G14.1, DRC5, ZNF738, ISLR2, PCDHA13, MAGEF1, GPHRA,
MTND4LP1, LEMD1, KRT18P36, CTD-2218G20.1, TCEAL5, GYPE, WNT3, LGR5, BEX3, TMEM169, HNRNPA1P40, LHFPL4, PCBP4, GRP, DENND6B, RP11-269M20.1, FDX2, TPBGL, TMEM63C, RP11-956J14.2, SBF2, GATA6, RP5-828K20.1, UCHL1, KLF8,
CCNB3P1, ADGRD2, RP11-153I24.5, ARMCX7P, AC005017.2, TMEM121B, CDH12P2, SRRM3, CROCCP3, LRRCC1, TMEM200B, LUC7L, RP11-722G7.1, PFDN4, PPP1R1A, ADAMTS7P3, RP11-157G21.2, PDIA2, RDX, TTC16, PTPRN2, TMEM192, CHN2, ANKRD26, SVBP
